Disease: Retinal angiomatous proliferation
Species: Homo sapiens
Database: DisGeNET, all sources
UMLS: C2609315
Class: Disease or Syndrome

Score below 0.1, mostly text-mined (12):
ARMS2, CFH, VEGFA, PLXNA2, AMD1, AMD1P2, RBL1, SKIC2, VLDLR, NR1I2, JTB, FGF21
